Organism: Homo sapiens
Source: DISEASES (Jensen lab), experiments channel; confidence from 1 to 5

Genes annotated directly (3):
- HLA-DQA1 (major histocompatibility complex, class II, DQ alpha 1): confidence 2, TIGA
- HLA-DQB2 (major histocompatibility complex, class II, DQ beta 2): confidence 2, TIGA
- HLA-DQA2 (major histocompatibility complex, class II, DQ alpha 2): confidence 2, TIGA

Genes annotated directly: confidence 1, TIGA (20):
POU5F1 FLI1 HLA-DRA DDX6 UPK2 PHLPP1 BCL9L PSORS1C2 ETS1 TCF19 GRAMD1B CXCR5 BTNL2 BCL2 PSORS1C1 HLA-DRB5 LPP CCHCR1 C6orf15 MUC22

Further genes annotated to more specific terms (81):
- MYNN (myoneurin)
- TRAK1 (trafficking kinesin protein 1)
- CEP20 (centrosomal protein 20)
- CDKN2A (cyclin dependent kinase inhibitor 2A)
- TOM1 (target of myb1 membrane trafficking protein)
- ZNF629 (zinc finger protein 629)
- HMOX1 (heme oxygenase 1)
- GLG1 (golgi glycoprotein 1)
- CCDC169 (coiled-coil domain containing 169)
- LRRC31 (leucine rich repeat containing 31)
- SRCAP (Snf2 related CREBBP activator protein)
- KLF2 (KLF transcription factor 2)
- SP3 (Sp3 transcription factor)
- RBP5 (retinol binding protein 5)
- CFAP119 (cilia and flagella associated protein 119)
- MPRIP (myosin phosphatase Rho interacting protein)
- PDGFB (platelet derived growth factor subunit B)
- CCND1 (cyclin D1)
- GLRX5 (glutaredoxin 5)
- IRF4 (interferon regulatory factor 4)
- ASB10 (ankyrin repeat and SOCS box containing 10)
- GBX1 (gastrulation brain homeobox 1)
- LRRIQ4 (leucine rich repeats and IQ motif containing 4)
- FBRS (fibrosin)
- ABCC1 (ATP binding cassette subfamily C member 1 (ABCC1 blood group))
- WAC (WW domain containing adaptor with coiled-coil)
- MYH11 (myosin heavy chain 11)
- APOBEC3G (apolipoprotein B mRNA editing enzyme catalytic subunit 3G)
- TNFRSF13B (TNF receptor superfamily member 13B)
- LRRC34 (leucine rich repeat containing 34)
- DCLK1 (doublecortin like kinase 1)
- SMARCD3 (SWI/SNF related BAF chromatin remodeling complex subunit D3)
- C1RL (complement C1r subcomponent like)
- APOBEC3F (apolipoprotein B mRNA editing enzyme catalytic subunit 3F)
- ARFGEF2 (ARF guanine nucleotide exchange factor 2)
- CEP120 (centrosomal protein 120)
- SYNE3 (spectrin repeat containing nuclear envelope family member 3)
- MLKL (mixed lineage kinase domain like pseudokinase)
- JARID2 (jumonji and AT-rich interaction domain containing 2)
- APOBEC3H (apolipoprotein B mRNA editing enzyme catalytic subunit 3H)
- TMEM265 (transmembrane protein 265)
- SOHLH2 (spermatogenesis and oogenesis specific basic helix-loop-helix 2)
- CHPF2 (chondroitin polymerizing factor 2)
- DRC11L (dynein regulatory complex subunit 11 like)
- SP4 (Sp4 transcription factor)
- RHOBTB3 (Rho related BTB domain containing 3)
- MTAP (methylthioadenosine phosphorylase)
- ATG5 (autophagy related 5)
- CDCA7L (cell division cycle associated 7 like)
- CLSTN3 (calsyntenin 3)
- AP1M1 (adaptor related protein complex 1 subunit mu 1)
- MCM5 (minichromosome maintenance complex component 5)
- PRDM1 (PR/SET domain 1)
- ZNF689 (zinc finger protein 689)
- CTNNB1 (catenin beta 1)
- ACTRT3 (actin related protein T3)
- C1S (complement C1s)
- ABCF2-2
- HMGXB4 (HMG-box containing 4)
- EXOC2 (exocyst complex component 2)
- PHKG2 (phosphorylase kinase catalytic subunit gamma 2)
- APOBEC3D (apolipoprotein B mRNA editing enzyme catalytic subunit 3D)
- CCDC71L (coiled-coil domain containing 71 like)
- PRR14 (proline rich 14)
- DNAH11 (dynein axonemal heavy chain 11)
- ELL2 (elongation factor for RNA polymerase II 2)
- ULK4 (unc-51 like kinase 4)
- EPS15L1 (epidermal growth factor receptor pathway substrate 15 like 1)
- DTNB (dystrobrevin beta)
- DNMT3A (DNA methyltransferase 3 alpha)
- FA2H (fatty acid 2-hydroxylase)
- PREX1 (phosphatidylinositol-3,4,5-trisphosphate dependent Rac exchange factor 1)
- CDKN2B (cyclin dependent kinase inhibitor 2B)
- PEX5 (peroxisomal biogenesis factor 5)
- CBX7 (chromobox 7)
- RNF40 (ring finger protein 40)
- NUB1 (negative regulator of ubiquitin like proteins 1)
- POT1 (protection of telomeres 1)
- C1R (complement C1r)
- RFWD3 (ring finger and WD repeat domain 3)
- GLRX (glutaredoxin)

Term: mature B-cell neoplasm
Identifier: DOID:706
Synonyms: mature B-cell lymphocytic neoplasm
Parent terms: is a B-cell lymphoma
Child terms with annotated genes: plasma cell neoplasm (87)
